regulation of vascular permeability involved in acute inflammatory response (GO:0002528)
Mus musculus, miEAA, GO Annotations indirect mature

microRNAs (3):
mmu-miR-24-3p, mmu-miR-215-5p, mmu-miR-29b-3p
